# overgrowth-macrocephaly-facial dysmorphism syndrome

Organism: Homo sapiens
Source: GenCC gene-disease validity submissions

Genes (1):
- RNF135 (ring finger protein 135): limited (autosomal dominant, Labcorp Genetics (formerly Invitae)) PMID:17632510 PMID:21147464; supportive (autosomal dominant, Orphanet) PMID:17632510

Identifier: MONDO:0013617
